Hengel-Maroofian-Schols syndrome
Drosophila melanogaster, Alliance of Genome Resources disease annotations

A syndrome characterized by infant or early childhood onset, impaired intellectual development with poor or absent speech, pyramidal signs, microcephaly, short stature, and dysmorphic facial features has material basis in homozygous or compound heterozygous mutation in the BCAS3 gene on chromosome 17q23.

Identifier: DOID:0070408
Synonyms: HEMARS; neurodevelopmental disorder with spasticity, facial dysmorphism, and brain abnormalities
Parent terms: is a autosomal recessive disease; is a syndrome; is a Neurodevelopmental Disorders; is a Muscle Spasticity; is a Craniofacial Abnormalities
Evidence codes: IEA electronic annotation

Associated genes (1):
- rudhira (rudhira): implicated, CEA (P{TRiP.HMC02911}unspecified) PMID:34022130; CEC (P{GD9673}unspecified) PMID:34022130; CEA (P{GD9673}unspecified) PMID:34022130; 1 more | implicated via orthology, IEA based on BCAS3 (Hsa)
